# WAY-629

Organism: Homo sapiens
Source: DGIdb

Targets (5):
- CYP1A2 (cytochrome P450 family 1 subfamily A member 2): DTC
- CYP2C19 (cytochrome P450 family 2 subfamily C member 19): DTC
- CYP2C9 (cytochrome P450 family 2 subfamily C member 9): DTC
- CYP2D6 (cytochrome P450 family 2 subfamily D member 6 (gene/pseudogene)): DTC
- HSD17B10 (hydroxysteroid 17-beta dehydrogenase 10): DTC
